Disease: Paucibacillary Leprosy
Species: Rattus norvegicus
Database: Rat Genome Database disease ontology annotations
Description: A form of LEPROSY classified by the World Health Organization for the purpose of treatment, based on clinical manifestations and skin smear results. Patients with paucibacillary leprosy have fewer than six skin lesions with no causative agent MYCOBACTERIUM LEPRAE on any slit-skin smear testing. Paucibacillary leprosy encompasses indeterminate, borderline tuberculoid, and tuberculoid leprosy.
Identifier: DOID:9001594
Synonyms: Borderline Tuberculoid; Borderline Tuberculoids; Indeterminate Tuberculoid; Indeterminate Tuberculoids; Paucibacillary Leprosies
Parent terms: is a leprosy
Child terms with annotated genes: tuberculoid leprosy (3)
Evidence codes: ISO sequence orthology

Genes annotated directly (1):
- Ggt1 (gamma-glutamyltransferase 1): ISO PMID:1680936

Further genes annotated to more specific terms (3):
Il17a Tap2 Vdr
